Organism: Xenopus laevis
Source: Gene Ontology annotations
Aspect: cellular component
Evidence codes: IEA electronic annotation; ISS sequence or structural similarity

Genes annotated directly (1):
- gja1.L (gap junction protein alpha 1 L homeolog): part of, IEA; ISS

Genes annotated directly: part of, IEA (34):
gje1.L, gja1.S, XB5805949.L, gjb2.L, gjb5.S, gjd3.L, gja3.S, gjb2.S, gjb7.L, gjc1.L, gja4.S, gjb3.L, gja4.2.S, MGC69466.L, gja8.S, gja3.L, gjc2.L, gja7.S, gjb1.L, gjb3l.L, gja9.L, gjb7.S, gjb5.L, gja5.L, gjc2.S,
XB5805949.S, gjd4.L, gja4.L, gja9.S, gja10.L, gja5.S, gjb3.S, gja8.L, gjb3l.S

GO term: connexin complex
An assembly of six molecules of connexin, made in the Golgi apparatus and subsequently transported to the plasma membrane, where docking of two connexons on apposed plasma membranes across the extracellular space forms a gap junction.
Identifier: GO:0005922
Synonyms: connexon
Parent terms: is a plasma membrane protein complex; part of gap junction
